# Ivermectin

Organism: Homo sapiens
Source: Enrichr library IDG Drug Targets 2022
Set type: protein targets of a drug or compound
Resource: https://drugcentral.org/

Genes (21):
- GLRA2 (glycine receptor alpha 2)
- DRD1 (dopamine receptor D1)
- GLRB (glycine receptor beta)
- GLRA1 (glycine receptor alpha 1)
- CHRNA7 (cholinergic receptor nicotinic alpha 7 subunit)
- ATP1A1 (ATPase Na+/K+ transporting subunit alpha 1)
- ADRA2A (adrenoceptor alpha 2A)
- SLC6A3 (solute carrier family 6 member 3)
- SLC6A2 (solute carrier family 6 member 2)
- NR1H4 (nuclear receptor subfamily 1 group H member 4)
- ATP2A2 (ATPase sarcoplasmic/endoplasmic reticulum Ca2+ transporting 2)
- ABCB1 (ATP binding cassette subfamily B member 1)
- DRD3 (dopamine receptor D3)
- CHRM3 (cholinergic receptor muscarinic 3)
- CHRM5 (cholinergic receptor muscarinic 5)
- CHRM1 (cholinergic receptor muscarinic 1)
- ATP2A1 (ATPase sarcoplasmic/endoplasmic reticulum Ca2+ transporting 1)
- ADRA2C (adrenoceptor alpha 2C)
- GLRA3 (glycine receptor alpha 3)
- P2RX4 (purinergic receptor P2X 4)
- ADORA3 (adenosine A3 receptor)
